Disease: Hay-Wells syndrome
Species: Homo sapiens
Database: DisGeNET, all sources
UMLS: C0406709
Class: Disease or Syndrome

Score 0.3 or more (1):
TP63

Score 0.1 to 0.3 (3):
RPE65, UVRAG, CKAP4

Score below 0.1, mostly text-mined (22):
- EEC1 (ectrodactyly, ectodermal dysplasia and cleft lip/palate syndrome 1)
- AFA (ankyloblepharon filiforme adnatum)
- FGFR2 (fibroblast growth factor receptor 2)
- ANXA5 (annexin A5)
- CHUK (component of inhibitor of nuclear factor kappa B kinase complex)
- CLDN7 (claudin 7)
- DSP (desmoplakin)
- ERBB2 (erb-b2 receptor tyrosine kinase 2)
- SFN (stratifin)
- NR3C1 (nuclear receptor subfamily 3 group C member 1)
- IL6 (interleukin 6)
- CXCL8 (C-X-C motif chemokine ligand 8)
- PTEN (phosphatase and tensin homolog)
- PTGER4 (prostaglandin E receptor 4)
- SFTPC (surfactant protein C)
- TM4SF5 (transmembrane 4 L six family member 5)
- CLDN1 (claudin 1)
- PGRMC1 (progesterone receptor membrane component 1)
- SCAF4 (SR-related CTD associated factor 4)
- ZNF750 (zinc finger protein 750)
- MALAT1 (metastasis associated lung adenocarcinoma transcript 1)
- LINC01672 (long independently transcribed non-coding RNA 1672)
